# diabetic autonomic neuropathy

Organism: Danio rerio
Source: Alliance of Genome Resources disease annotations
Evidence codes: IEA electronic annotation

Associated genes (1):
- mir499a (microRNA 499a): implicated via orthology, IEA based on MIR499A (Hsa)

Identifier: DOID:11503
Synonyms: diabetic autonomic neuropathies
Parent terms: is a autonomic neuropathy; is a diabetic neuropathy
